Organism: Nakaseomyces glabratus CBS 138
Source: Gene Ontology annotations
Aspect: biological process
Evidence codes: IEA electronic annotation

Genes annotated directly (1):
- CAGL0I10989g: acts upstream of or within, IEA

Further genes annotated to more specific terms (2):
CAGL0B00220g, CAGL0E00363g

GO term: rRNA methylation
The posttranscriptional addition of methyl groups to specific residues in an rRNA molecule.
Identifier: GO:0031167
Parent terms: is a rRNA modification; is a RNA methylation
Child terms with annotated genes: rRNA base methylation (2)
